SPATA20
Homo sapiens, Enrichr library BioPlex 2017

Set type: proteins that physically interact with the named protein or belong to its complex
Resource: http://bioplex.hms.harvard.edu/

Genes (17):
BTRC, CCL25, CCL5, COLGALT2, DCLRE1C, ETFRF1, FBXW11, LYG2, NDUFA10, ODF1, RAVER2, RREB1, SCRN3, TADA3, USP47, ZBTB10, ZNF566
